DISEASES Text-mining Gene-Disease Association Evidence Scores
Organism: Homo sapiens
Source: Harmonizome
gene-disease co-occurrence scores from text-mining biomedical abstracts

GCG (abnormality of glucagon secretion)
HLA-A (septal myocardial infarction)
LGI1, NPS, SHBG (temporal lobe epilepsy)
CHGA, SYP (ureter small cell carcinoma)
JUN (esophageal adenosquamous carcinoma; An esophageal carcinoma that derives_from squamous cells and gland-like cells. (Human Disease Ontology, DOID_5625))
CALB2, NCAM1, TP53 (ovarian serous cystadenofibroma)
TSHB, RFC2, TRH, GNRH1, SST (tsh producing pituitary tumor)
B3GAT1, NF1, SYP, SST (malignant glandular tumor of peripheral nerve sheath)
TYR (malignant ciliary body melanoma)
IDH2, IDH1 (interval angle-closure glaucoma)
NRAS (signet ring basal cell carcinoma)
RECK, MMP9 (middle ear squamous cell carcinoma; A middle ear carcinoma that has_material_basis_in squamous cells. (Human Disease Ontology, DOID_5526))
YIF1A, VAPA, GPR162 (amyotrophic lateral sclerosis type 8; A type of ALS caused_by mutation located_in VAPB gene located_in chromosome 20. (Human Disease Ontology, DOID_0050752))
CRLF1, GLS2 (stomach carcinoma in situ)
INHA, CALB2, MYOG, CDKN2A, ERBB2 (fallopian tube endometrioid adenocarcinoma)
CDKN2A (early invasive cervical adenocarcinoma)
TGFB1 (submandibular gland disease)
CD34 (t-cell adult acute lymphocytic leukemia)
AR (mixed lacrimal gland cancer)
ENO2 (pediatric ovarian dysgerminoma; A dysgerminoma of ovary that occurs in children. (Human Disease Ontology, DOID_7340))
NHS, PGR, ESR1, TP53 (vestibular gland benign neoplasm)
CD34 (hypercalcemic type ovarian small cell carcinoma)
CRP, INS, F2 (malignant otitis externa; A otitis externa which involves infection of the external ear that has spread to involve the skull bone containing part of the ear canal, the middle ear, and the inner ear. It is caused by the bacteria Pseudomonas. This is common in people with weakened immune systems and in older people with diabetes. (Human Disease Ontology, DOID_10516))
TKT, ALB (ehrlich tumor carcinoma)
CLEC2A, GP6, GP5, HMBS, CALB2 (inverted follicular keratosis)
PAAF1, PAX8, KRT7, GNRH1 (bladder benign neoplasm)
FLNB, TG, TPO, IL2 (subacute lymphocytic thyroiditis)
AFP, CD34, IGF1 (malignant pineal area germ cell neoplasm)
ROS1, TGFB1 (eosinophilic variant of chromophobe renal cell carcinoma)
SIGLEC10, SGTA, ITGA2, LTF, NOTCH1 (mucocele of salivary gland)
